Organism: Schizosaccharomyces pombe
Source: Gene Ontology annotations
Aspect: cellular component
Evidence codes: EXP inferred from experiment; IBA biological aspect of ancestor; IDA direct assay; IEA electronic annotation; IMP mutant phenotype

Genes annotated directly (25):
- ark1 (aurora kinase): is active in, IDA (existence overlaps mitotic anaphase) PMID:11554922; IDA (existence overlaps mitotic anaphase A) PMID:11792803; IDA PMID:11861551; IDA PMID:25963819; 1 more
- ase1 (antiparallel microtubule cross-linking factor Ase1): is active in, IDA (existence overlaps mitotic anaphase) PMID:15647375; IDA (existence overlaps mitotic anaphase B) PMID:19686686; IDA PMID:25963819; IDA (existence overlaps mitotic anaphase B) PMID:30806623; 2 more
- bir1 (survivin Bir1): is active in, IDA (existence overlaps mitotic anaphase) PMID:11554922; IDA (existence overlaps mitotic anaphase B) PMID:11861551; IDA (existence overlaps mitotic anaphase B) PMID:16824200
- cdc13 (G2/M B-type cyclin Cdc13): is active in, IMP PMID:11084332; IDA PMID:19686686
- cdc2 (cyclin-dependent protein kinase Cdk1/Cdc2): is active in, IDA (existence overlaps mitotic M phase) PMID:11084332
- cdc48 (AAA family ATPase CDC48): is active in, IDA PMID:25963819
- clp1 (Cdc14 family protein phosphatase Clp1): is active in, IDA PMID:19686686; IDA PMID:25963819; EXP (existence overlaps mitotic anaphase B) PMID:28178520
- cut1 (separase): is active in, IDA (existence overlaps mitotic metaphase; existence overlaps mitotic anaphase) PMID:9635190
- cut7 (kinesin-5 family plus-end directed microtubule motor, bimC subfamily Cut7): is active in, IDA (existence overlaps mitotic anaphase B) PMID:1538784
- dad2 (DASH complex subunit Dad2): is active in, IDA PMID:17352737; IBA
- imp1 (importin alpha family nuclear import signal receptor adaptor Imp1): is active in, IDA PMID:25963819
- kap104 (karyopherin/importin beta family nuclear import signal receptor Kap104): is active in, IDA PMID:25963819
- kap95 (karyopherin/importin beta family nuclear import signal receptor Kap95): is active in, IDA PMID:25963819
- klp5 (kinesin-8 family plus-end directed microtubule motor Klp5): is active in, IDA PMID:11870212; IDA (existence overlaps mitotic anaphase) PMID:11967147; IDA PMID:25963819; IBA
- klp6 (kinesin-8 family plus-end directed microtubule motor Klp6): is active in, IDA (existence overlaps mitotic anaphase) PMID:11967147; IDA PMID:25963819; IBA | located in, IEA
- klp9 (kinesin-6 family microtubule motor protein Klp9): is active in, IDA (existence overlaps mitotic anaphase B) PMID:19686686; EXP (existence overlaps mitotic anaphase B) PMID:28178520; IDA (existence overlaps mitotic anaphase B) PMID:30806623; IDA (existence overlaps mitotic anaphase) PMID:31089172; 1 more
- mal3 (microtubule-binding protein Mal3): is active in, IDA (existence overlaps mitotic M phase) PMID:16179942; IDA PMID:16394105; IDA (existence overlaps mitotic M phase) PMID:9348288
- mcp1 (protein mcp1): is active in, IBA
- mdb1 (BRCT domain protein Mdb1): is active in, IDA PMID:24806815
- nbl1 (borealin N terminal domain-containing protein): is active in, IDA (existence overlaps mitotic anaphase) PMID:19570910
- peg1 (CLASP family microtubule-associated protein): is active in, IDA (existence overlaps mitotic anaphase) PMID:16951255; IDA (existence overlaps mitotic anaphase B) PMID:18061564; IDA (existence overlaps mitotic anaphase) PMID:31615768; IBA
- pim1 (RCC1 family Ran GEF): is active in, IDA PMID:25963819
- plo1 (Polo kinase Plo1): is active in, IDA PMID:9852154
- rad24 (14-3-3 protein Rad24): is active in, IDA (existence overlaps mitotic cell cycle phase) PMID:16085489
- rpn8 (proteasome regulatory subunit Rpn8): is active in, IDA PMID:25963819

GO term: mitotic spindle midzone
The area in the center of the anaphase spindle consisting of microtubules, microtubule bundling factors and kinesin motors where the spindle microtubules from opposite poles overlap in an antiparallel manner.
Identifier: GO:1990023
Parent terms: is a spindle midzone; part of mitotic spindle
